Set: lymph node disease
Species: Homo sapiens
Database: Harmonizome dataset DISEASES Experimental Gene-Disease Association Evidence Scores
Set type: disease
Association: gene-disease associations by integrating evidence from experimental studies
Measurement: genetic association by data aggregation from genome-wide association and other genetic association studies

Genes (17):
BLK, ITPKC, HLA-DOB, FCGR2A, MIA, CENPU, CD40, TECRL, MED30, NAALADL2, DAB1, PELI1, ZFHX3, IGHV2-70, BTBD1, MRPS22, PPM1L
